Organism: Arabidopsis thaliana
Source: Gene Ontology annotations
Aspect: biological process
Evidence codes: IBA biological aspect of ancestor; IMP mutant phenotype

Genes annotated directly (4):
- AT1G15930 (Ribosomal protein L7Ae/L30e/S12e/Gadd45 family protein): involved in, IBA
- AT2G32060 (Ribosomal protein L7Ae/L30e/S12e/Gadd45 family protein): involved in, IBA
- AT5G62030 (diphthamide synthesis DPH2 family protein): involved in, IMP PMID:35817801
- AT1G72090 (Methylthiotransferase): involved in, IBA

GO term: maintenance of translational fidelity
Suppression of the occurrence of translational errors, such as codon-anticodon mis-paring, during the process of translation of a protein using an mRNA template.
Identifier: GO:1990145
Parent terms: is a macromolecule biosynthetic process; part of translation
